Organism: Homo sapiens
Source: ChEA3 tissue library, urinary
Content: genes co-expressed with the factor in samples of this tissue

Co-expressed genes (300):
EGR1, JUND, ATF3, FOS, EGR2, PPP1R15A, IER2, JUNB, RNF44, SRF, SLC25A25, FOSB, DNAJB1, HOXC10, SOCS3, MBD6, KDM6B, NR4A1, ZFP36, ERF, HES1, ARC, NR2F2, NR2F1, CSRNP1,
BMPER, RP11-834C11.12, IRF2BPL, ZNF362, HOXA5, HOXC4, HOXD4, RARA, MIDN, PKDCC, SIX5, FAM193B, BTG2, KDM2B, SSBP3, UNCX, SMARCD3, BCL7A, SF1, ATXN7L2, HOXD11, HOXA3, BOC, PAX2, ZNF423,
CBX4, IKZF4, ATN1, MVB12B, GDNF, LRCH4, BAHCC1, MEIS2, EYA1, REM2, ID3, RTL5, CNTFR, BRD1, DTX3, ANO8, SYNGAP1, PIANP, ZNF821, C1QTNF3, AC138969.4, CBFA2T3, RFX1, ZNF467, PCDH15,
DUSP8, H1-10, ELFN1, IER5L, WASF3, PHF2, BRSK1, SMO, AUTS2, HOXD10, DEDD2, B4GALNT4, FBN3, HDAC5, PCIF1, CRTC1, HOXC6, DLG4, GPR173, EFS, NPAS4, FBRSL1, HOXB5, HSPA1B, TSPOAP1,
NAB2, CLASRP, HOXB8, RSPO1, PURG, PLEKHG2, DUSP1, CPAMD8, SHC2, LRRC4B, KLF4, HOXC5, PLEKHG4B, ST8SIA2, ETV4, AKAP8L, SSBP4, APBB3, COL26A1, NFATC4, ADAMTS10, CCDC88C, INTS15, UBALD1, ZNF384,
SCX, SMAD7, BICRA, SOBP, UNK, SLIT1, MAP2K7, EBF4, ROR2, SIX2, CDH20, C1QTNF4, ARHGAP33, FOXC2, DLL1, ZFP36L1, EVL, GNAS, TOB2, ARGLU1, C20orf96, MIDEAS, MATCAP1, SLC22A17, ID4,
CNOT3, TRABD2B, MEOX1, PHF21A, MEIS1, AKAP17A, HOXB6, CIC, PHF1, LYPD1, SBK1, TRAF4, GRIK5, AC009336.19, LRP4, TNRC6C, SPSB3, PER1, INPPL1, TRIM3, PTOV1, CACHD1, TBKBP1, MED25, USF2,
PCED1A, MDK, ARK2C, FGD1, DUSP8P1, TSC2, FIZ1, SCARF2, AHDC1, SAMD11, DYRK1B, GKAP1, RAB11B, ZNF516, REC8, MLLT1, ZNF414, CITED2, RP11-1212A22.4, TGIF2, ITGA8, ECEL1, NR4A3, PCBP4, GABBR1,
PDCD7, TSPYL2, IP6K2, SLC4A3, ADAMTS7, MEX3A, PTMS, GIGYF1, UNC5B, TMEM100, TSHZ1, CCDC9, FBXO33, CROCC, NNAT, DNMT3A, FBRS, MTA1, ATAT1, PCDHGC3, COL13A1, FGF17, ARID1A, LRRC24, DDAH2,
EHMT2, OBP2A, PTP4A3, YJU2B, FAM171A2, ARID5A, MMP23B, PACS2, TMEM94, COLGALT2, NXF1, PRPF40B, CUX1, HOXA2, SOX12, ADGRL1, EMID1, RP11-40A7.2, MCL1, MSL1, SLC32A1, NRF1, HOXD9, RNF122, KLHL14,
BRD3, ULK1, KCNH2, UNC5C, NCAM1, IL11RA, LRTM2, TTC28, PRR36, SPTB, DENND5B, MEF2D, MAGED4B, TCF7L1, HSPA1A, TCF7L2, PRDX3P3, CTXN1, PLPPR3, ING1, ABCA2, AC108448.2, ZBTB46, DUSP8P2, WHRN,
PRDM11, MEX3D, SEMA6C, SEMA4C, MAP1LC3A, PABPN1, ZMIZ1, PLCG1, ARHGAP39, HNRNPA0, COL9A1, NLGN2, WT1, NFYC, UBE2R2, CXXC5, HEXD, PCDHGA2, TSC22D2, SPSB4, ZNF653, DCHS1, RP11-57G22.1, NOVA1, SALL1

Transcription factor: JUN (Jun proto-oncogene, AP-1 transcription factor subunit)
